# stomach smooth muscle (part 1 of 3)

Organism: Sus scrofa
Source: TISSUES (Jensen lab), experiments channel; confidence from 1 to 5
Aspect: BrendaTissueOBO

Genes annotated directly: confidence 0, Array (3750):
MTMR14, CYSLTR1, ZNF213, SH3BP5, PRPF3, PHYHIP, L3MBTL2, CSGALNACT1, PPM1M, RUFY3, RGS4, CCDC33, INS, RTCA, ITGA6, PCGF3, MIR124A-2, S100A2, KCND2, LOC100737988, HTT, MRPL10, FRMPD2, ANKRD49, LCAT,
SUGCT, ssc-miR-143-3p, ANKS6, ECRG4, TMEM170A, TMEM86B, PIAS4, KIF3C, LOC100514009, ATOSB, TMEM234, RNF135, HSD11B1L, LIN54, DHRS4, PCMT1, RHCE, TRPM8, DLK2, TRPM6, NPAS3, LOC100520042, EVI5, SRSF12, GLMP,
GRM7, VCF1, TCTN3, LRRC7, MMD, XRCC1, PRICKLE3, CASP10, TNK2, VPS8, CPEB1, LOC100152566, TIMM10B, WRNIP1, F1RQ46_PIG, MSH5, DSP, SLC16A13, RABGGTA, HCLS1, CCBE1, RHOD, LOC110256581, ATP4B, CD40LG,
LOC100124654, INTS4, GPR176, A0A5G2QE41_PIG, EIF2AK1, MCCD1, CNP, ARHGAP45, CSF3, RANBP3, MDFI, SNX20, SLC35A1, CDCA7, SDCCAG8, CALB1, FRG1, ENGASE, WWC2, KATNB1, CRYGN, KCNK6, KHNYN, LIMK1, LOC100519177,
RFLNB, RHBDD3, IFFO1, CNGA3, HMBS, BAG4, MRPS35, CEP192, CERT1, GPATCH2, SCRT1, CHGB, BICDL1, UTP11, EXTL2, BEND4, CARD14, MIR378-1, CFAP70, DACH1, ZNF18, MET, PWP1, SUGP2, CWC22,
TRIM7, NKIRAS1, OTOS, PLEKHA2, STK10, COG2, ZAN, C1GALT1, LONRF1, TPBG, CEP85L, HSPA14, PPRC1, TTC39B, PDCL, INTS1, SEMA3G, ZNF655, CTDP1, USP6NL, IFT54, CLASRP, BSPRY, PEX11A, FFAR1,
ADGRL4, GNL1, ACAN, TXNRD2, MTERF2, RHBDF2, RIPK3, ssc-miR-139-5p, GIMAP6, CLK3, PPP1R9B, TBCE, FOXI1, RBBP9, DPM2, HS3ST3A1, CEP104, GFER, MAGEB18, ZNF146, GJB1, C3orf18, H2AC1, CDNF, STRADA,
KIF12, MRPS5, SEC16B, BAIAP2L1, BORCS5, PTPN23, ZNF646, MMP24, OTULIN, GFRA4, MYCT1, LMO7, OR1D5, FHDC1, LMBR1L, PRMT9, PYGB, MRPS17, GPT2, TC2N, ST6GAL2, DYNC1I1, CBFA2T3, C1orf131, DHRS1,
KIF14, KLHL14, NALF1, SCUBE3, NEURL1, TXNL4A, SH3GL2, CUL5, C11orf1, TPRG1L, LEF1, IGF2BP1, TELO2, METTL4, MCUB, TPT1, POLE, MYH7B, OIT3, TRIM4, CA14, RASD1, CDR2L, OTOP3, CNTFR,
LCORL, CD300LG, ABCC2, MAB21L4, GRIA4, LRRC49, AGTPBP1, FAM193A, CHEK1, RPL10L, DCBLD2, KASH5, ST8SIA2, RHBDL1, RIPOR2, GAB3, KDM3A, AP2S1, ATG16L1, SSTR1, VDR, MIR652, XRCC3, EEF2KMT, RNASEH2B,
SGMS1, MICU3, MINDY4, IL10RA, UTP6, OR6V1, WHAMM, CARNMT1, DDX52, SIGLEC5, NLRC3, FRMD4B, THYN1, PNPLA4, TMEM44, DUSP19, GUF1, I3LA07_PIG, MIR504, PTK2B, TMEM120B, TBC1D2B, APOOL, SLC52A2, DOCK11,
PCYOX1L, GLTPD2, SAMD5, GMPS, TMEM170B, SPOCK2, GDPD2, WDR76, PKDCC, GRK7, MRPS30, CCR10, POLR2J, FST, MIGA2, CEP131, CRABP2, GULP1, NEFM, SOHLH1, KMT5A, GLI4, THTPA, KCNQ5, ODAD4,
NOC4L, LOC100737912, VMA22, NAMPT, TGFB1, TBC1D30, SLC1A7, PELP1, CELA2, HAT1, PRSS12, EIF2AK3, GPR183, EML3, AFG1L, CRNN, TRAPPC12, MTREX, PITX2, LGI4, UBQLN3, KIF18B, CELF1, CPN1, MICAL1,
AFG2B, RFC5, KMT2D, ASB8, DDN, NACAD, NOB1, ZNF541, C9orf131, SCNN1A, NDOR1, MIR184, ATG12, ADAMTS19, SEMA6A, AMOTL2, HLTF, SYTL5, STRBP, C1H15orf61, STK26, PPOX, AP5M1, TCF23, RAB3B,
LNX2, SGO2, IL12A, C1orf56, LOC100520442, PRR35, ACVRL1, SLC35A2, CABLES2, TXLNG, SLC25A20, PPP1R3G, PPIL1, PROX1, RBP1, VANGL2, LOC100520401, SRPK2, TBC1D12, EVC, NELFA, PPP1R1A, RANGRF, DOK7, TLR9,
NKG7, PKLR, PRSS36, MAP3K14, NECAP2, LOC100517129, ZNF648, PPFIBP2, OGFOD3, TMEM237, PGAP3, RAB29, F1RWE6_PIG, ADNP2, PTPRU, SPSB3, UBE2C, KIF15, FUZ, TRIM35, UBE3A, PLEKHH2, C4orf46, WNT9B, SLCO2A1,
GATA6, SPG21, GPRC5C, EVL, NEK1, TCAP, TMEM270, KCNJ11, TRIM41, AARS2, SLC32A1, PSMD9, RELCH, NPFFR2, CDK5R1, GNRHR2, ZNF711, CA10, FUT9, TMEM63A, NCF4, CD248, F1RN91_PIG, SNAPC3, CD2BP2,
LRRC32, CRACR2A, CHMP6, CDKAL1, TLR8, A0A5G2QZ01_PIG, RALGPS2, STK32C, UNG, ZDHHC23, KCTD7, POU6F2, MYO1B, PLCG1, CLCF1, RMC1, LOC100153261, CCDC126, TNFRSF4, BLOC1S2, TP53BP2, ATP6V1C1, MTIF2, KCNJ14, UBE2O,
INF2, DISP3, SCAMP5, MIR181B-2, DNAJA3, ATP6V1D, FGGY, KCTD1, SLC26A5, TSPO2, SCML2, DMAP1, MICALL2, RALGPS1, CXCR4, TBX19, AASDHPPT, TAF8, CRLF1, ANAPC10, ADRA2B, UPK2, SH2D4B, ZBTB26, RNF222,
E4F1, SBSPON, SLC27A4, PCSK2, AK2, RBM42, CPXM1, LOC100739490, TCP11L2, SYCE2, ARHGEF39, ABCG8, FEM1C, KNDC1, PIK3R4, TMEM213, FOXI2, LIMD2, GLMN, GLE1, NOC3L, CACNA1D, MTX1, PILRA, LHFPL7,
MX2, BRD7, ZNF79, LAPTM5, TMEM198, LRRFIP2, RAP1GAP, NCAPD2, PRDM15, UBR3, LRRC18, KIAA2012, TTC14, EMC8, MTM1, RRS1, FAABTP, UGGT2, IFT38, MYT1L, CNOT10, RACGAP1, LOC110255232, CYP51A1, TENT4A,
LARP6, EDAR, HEPACAM2, C1orf210, ALDH5A1, ABHD5, GALNT5, SLC22A15, SLC28A1, SOAT1, TMEM62, BDKRB2, SLA-DOA, ERCC6, HEPH, RNF151, MEGF8, KDM7A, SORD, CSKMT, ARHGAP28, GPR55, PHLPP1, THEMIS2, DTNBP1,
NCF1, PARD6G, DUSP2, ID4, LOC110258722, MECOM, KCNU1, PRRG2, BAHD1, LMX1B, LOC110259001, IZUMO2, GANC, PTPRJ, DNAJC21, FJX1, NKX2-8, SVOP, PAMR1, HEY1, CDKL1, SDHD, SLX4, SEC14L2, NDUFA10,
HOXA13, SPR, GBE1, PLCH2, CFAP73, RPS27L, KCNJ2, SEMA4G, DFFB, RNF6, NR4A1, SNRPC, NADSYN1, LRRC38, VPS33A, FSCN1, ZNF335, DCLRE1B, SNRPA1, CD247, ZSWIM9, ITGA8, TATDN1, RLF, FECH,
FBXO31, DPF1, SLC26A2, ENO4, POU3F4, HRC, LOC100624109-2, MAIP1, LRRC8C, CYB561D1, FRRS1, CCM2, LOC100524737, ELAPOR2, ZNF23, LUC7L, LOC100738739, POGLUT3, TMEM52, CADM2, ADRB1, TLCD1, FLAD1, OPRK1, SELL,
SLC16A7, KLHL21, TST, ERBB2, C17orf80, ABHD17C, UCK1, LOC100152712, TNS4, PAPOLG, NR2C1, DCAF10, CARD19, IFN-DELTA-5, SRP54, SEL1L3, P2RX2, GPAT3, LRIT2, CDX2, CDC34, TACO1, FSCN2, SRCIN1, ZC2HC1A,
RASA3, CYB5D2, DISP2, MRPL35, MRPS14, CTNNBIP1, SMPD2, DDX60, RAPGEF5, F1SSN1_PIG, MTMR4, GATA2, TRAPPC14, IGF2BP2, SLC16A10, GSS, WNT4, RENBP, EIF2D, ACER2, DET1, LAGE3, RABGEF1, NR4A2, TRIM15,
MRE11, NLRP7, ADAP1, SIRT1, ITIH4, DARS2, EPHA5, EME1, LOC100623999, NECTIN2, IQSEC3, PRR15, SFT2D3, MCRS1, ZNF831, SLC15A2, AKAP7, LCN6, TMEM129, NEFL, ALKBH2, RTTN, VSTM2B, ISX, MSMB,
SYNPO2L, ATP6V1H, TRAF2, SECISBP2, TRAF7, IL22RA1, PDE12, NCLN, IFI35, RAD52, TIPIN, RCHY1, ABHD15, CLDN17, IL11RA, GRB10, RPAP1, CDC37L1, NCKIPSD, IZUMO1, DNASE1L3, COL9A2, FAR2, TBCK, RNF144B,
MEGF11, NIPSNAP1, PFDN6, TCHP, COL16A1, PRPF4, RGR, MEIS3, LDHD, SGF29, PPP1R3B, AWAT2, DLG2, GALNT9, SLC1A3, MRPL50, ZNF697, PPP1R35, PPM1L, SRD5A1, SERPINA3-2, DNAJC27, CMTM7, ARMC7, PER2,
MYPOP, SMURF1, GRK4, LRP3, RGS12, HEXIM2, HLX, NEK4, FKBP3, MTFP1, GRAMD4, LAMTOR2, UNKL, KIRREL3, ARHGEF10L, CERS6, SLC18B1, POMT1, LOC100514860, NEURL1B, LOC100154979, CDH24, RFWD3, ADPRS, TIMM22,
STS-2, CRTC3, SELENOO, HSF2, LOC100158167, NDUFAF3, MAGI1, GCKR, RNLS, PLAA, SOWAHB, MIR30D, SMYD5, WRAP53, SDSL, PSD3, TARBP2, SIK1, USP47, UBA7, PPP1R13L, INTS7, EXD2, P3H1, IYD,
ARGLU1, PRPF31, TLL2, LY6H, DPH5, C4BPA, VPS37D, ZFYVE27, DCAF11, GBP2, GARIN5A, SLC44A3, RAD51AP1, SLC35F5, HDAC10, PRIM2, MYO1G, COL27A1, FOXA1, VWF, DDX56, BET1, SSRP1, MIIP, HES6,
USP21, SLC25A13, KCNG4, PTPN18, INPP1, DYNC2I2, DYSF, BCDIN3D, C14orf119, LOC100521562, TLCD3B, LOC100522130, CALHM2, CYP27A1, PIANP, SDC1, TMEM106A, CCDC60, ETFRF1, FAM78A, EMC9, DCLRE1C, ACTA1, SLC35H1, DNAJC7,
PSMG4, DNAJC2, TXNDC17, HOXD3, GARIN1A, ADGRB3, TSSK4, NCAPH, DIS3L, EGFL6, ZNF787, SLC46A3, PCDH1, HYAL1, TMEM38A, POLDIP2, CXCL16, SNAP29, AP4B1, RGS7, HMX2, PLPP2, LONRF2, PLPPR4, HECTD4,
NKX2-3, CPT2, IL17RC, PLA2G6, VAMP1, ALDH16A1, LOC100737816, ZNF428, EBP, CFAP65, ME2, MMP7, CEP76, ZNF839, TDP2, SPTLC1, ERN1, CD79B, SIM1, A0A5G2QGQ9_PIG, NIM1K, TMEM42, NUDT18, DERL3, ADAMTS20,
ANP32E, SH2D3C, SEMA7A, GCC2, TMC5, CHST7, ADI1, LEO1, NRARP, MTFMT, SHROOM3, FAM181B, CD3E, ZNF684, BLTP2, LOC100738642, LOC100524388, PLAC8, PSD, SRXN1, SRPK3, NTM, CATSPERG, TTC7A, AS3MT,
THAP12, CRLS1, NTN4, MPP2, GTF3C6, RPL38, CCDC66, SCARF2, I3L7K4_PIG, NFATC2IP, F1RXJ3_PIG, STAMBP, LOC100518442, LOC100622424, DOK5, LCP2, LOC102159067, NT5M, DDX55, PAXBP1, MED8, SYNGR3, GJD4, BLTP1, PAG1,
TMEM40, CDC14A, LMBRD1, LOC100512549, ALG13, IFT22, REXO1, FANCG, MAP7D3, GTF2H3, PWWP3A, LOC100517900, RAB11FIP4, AAGAB, LAMC2, DPF3, CDCP1, GFI1B, SGCG, HOXD4, GABRG1, TRMT9B, LOXL4, RBM12B, NR5A2,
GPSM3, NIPAL1, ISG20, ACOT7, LOC100624226, CCDC188, MAGIX, FHIP2B, PPP2R3A, FKBP1B, MIRLET7A-1, CLDN23, TBPL1, XRCC6, SLC2A7, FOXM1, RAPGEF4, INPP5F, FIZ1, DENR, RCCD1, GUSB, PALMD, LOC100523670, HIRIP3,
STARD10, ADPRM, NOLC1, SHARPIN, FAAH, MT1A, PAFAH1B3, FNTB, ERCC8, DMRTB1, CMTM5, P2RY10, SELENOK, LOC100515643, MANSC4, KLHL13, WAPL, CRYBG1, METTL25, METTL25B, SLC51B, RHOU, USP36, RITA1, BACH2,
PICK1, TRAIP, MNX1, TSTD2, LARS2, STAG3, CNTN3, TAC3, SELP, FITM1, LRRCC1, ssc-miR-2366, NARS2, OTC, TTBK2, POLG, NRG4, CHD5, DONSON, STRIP1, METAP1, EMID1, WDHD1, SLC5A6, HEY2,
OAZ2, MED10, F1RJ99_PIG, TIMM29, POLR3E, NIPAL4, ZNF671, GDAP1, TAF1A, GZMM, OXNAD1, NR5A1, CHCHD4, NPHP1, PLEKHS1, NOS2, SLC66A1, PLEKHO2, KYNU, NHERF1, LSM3, B4GAT1, MYRIP, OGG1, KLHL2,
RAB11FIP5, NXT1, SEMA4F, RUNX2, ART1, ICE2, DSG1, SUSD3, UBE2QL1, LDLRAD1, SELENOT, FAXDC2, TMEM140, F1S6W1_PIG, OR10S1, TLE3, LHX2, ARL4D, FGF21, SFSWAP, VEGFD, ABHD3, MIR505, MAN2C1, CD69,
CYP2W1, SRRD, USP35, SLC68A1, LINS1, PCK2, MMRN1, LIPT2, SLC35B1, SPCS1, CCK, WFDC5, ANKRD46, TUBGCP3, CEP20, MIS18BP1, TEX10, SLC75A1, CNDP1, SETD1A, FTSJ1, CBLN2, WRN, BFSP1, PTCD3,
CTNNBL1, TOP3B, TARS1, LOC100523624, DNALI1, PDK1, WDR87, FBXO25, C5orf34, TMEM26, FFAR2, CORO2A, FASTK, AMIGO3, PLAG1, TOR1AIP2, SMN1, NPFF, MRPL12, LPCAT1, ZNF395, DCTN3, SFT2D2, LOC100157785, NDUFA1,
CEP170B, TRHDE, LMTK2, MMP19, MDGA1, INTS11, PPP1R10, DHX30, SUV39H1, STRIP2, MAPK8IP3, TRIM62, YDJC, CENPK, COL26A1, CNIH3, KRT72, MOB3C, ANO9, MAP3K13, ILDR2, ZNF2, COX18, SLU7, ACSS2,
ISOC2, DMXL2, WDR90, PRSS56, ACAD11, PLK2, SHE, GTF3C1, TCERG1, PPEF1, SUMF1, GGNBP2, CSNK1G2, WNT5B, LRRC8B, MCRIP2, GPR37L1, ANKRD61, GFOD1, CROT, DAZAP1, ZSWIM8, DUSP16, NAAA, HEYL,
NDUFA5, UBXN2A, LOC641352, CHADL, KCND3, ATXN2L, ABITRAM, LGALS2, MATN1, DOCK10, MOV10, PAPLN, CNPY3, PLD2, CLPTM1L, CFAP184, SHPRH, TMED5, BUD31, I3LN83_PIG, PDIK1L, FRS3, DUSP10, CDH2, GPR52,
AGFG2, CRYBB2, CSRNP3, COLGALT2, MGAT3, GATA5, C7, HSPA12B, CASQ1, SPATA2L, C14H8orf74, SLC24A2, SMPDL3B, PDE1B, B3GALT2, VPS52, PRSS16, TRDN, KLHL33, ST3GAL5, AKR1B1, DNAH9, ZNF276, PRRT2, DNTTIP1,
TMEM204, CTNNA3, RBM15B, HOXB6, LOC100512210, TSPAN5, ING2, PCP4L1, KDM6B, LCK, BMPER, PLA2R1, FIGN, NSUN2, LOC100522147, GRHPR, CDC25A, UTP20, ITGB3, TUBGCP4, SLC25A40, DUS1L, ADAMTS4, CCSAP, PRDM5,
CALY, TLR5, ZCCHC4, NEDD9, C8G, SCNN1D, CNKSR1, CIAPIN1, UIMC1, LRATD1, MYO16, FAM222B, KLHL20, DNAJC15, MR1, VTI1B, RNF223, KLHL29, POMT2, CLC, ZNF45, OR6P1, GPR153, SMPDL3A, NUDCD1,
TRIP6, MYLIP, TRAFD1, SCUBE2, PLAU, NICOL1, SERTAD1, CASP9, TMEM132C, TMEM132B, NME3, LOC100517545, HDAC11, SCIMP, ARHGDIB, FBXL6, CLCA4, CHCHD5, NUDT2, VILL, CYP7B1, USP37, SPATA17, MIR98, ASNS,
FAM114A2, IRAK1BP1, F2RL2, IMPA1, CCL4, ADGRB2, SHROOM2, HAUS6, LOC110255360, ADAM11, INO80C, VCPIP1, ADPRH, ZNF438, RUSC1, TAMALIN, F1RYH2_PIG, MDFIC, MEPCE, TMEM160, RXRG, C2CD3, GET1, ADAM15, TREX2,
LOC110258581, SLC28A3, HTR7, SLC25A21, SORBS3, CISH, LOC110258217, ABCC3, HSF1, SLC25A26, MSL1, RECQL, OMD, PIR, ME3, F1SF13_PIG, KLHL35, GON7, EFCAB7, ABCD1, NDST3, VIPR1, TRIM55, MTF2, MAP2K6,
ERO1B, KSR1, CHFR, WDR12, AP1G2, MYBBP1A, ASL, TBC1D14, TMEM145, MRS2, OR51G2, CD48, ADK, ZC3H4, TAF1C, SLC19A2, TP53I13, MPLKIP, DNAAF5, ZNF48, CNPY2, LOC100512174, USP13, EDA, CREB3L4,
PRPSAP1, TIAM1, C12orf29, RNF123, ALS2, TINF2, MKRN2, LCN15, DARS1, UFSP2, A0A287BKK9_PIG, KIF17, CYBC1, VIPAS39, TMEM151B, SEPTIN3, CMTR2, OSBPL5, STRA8, MAD2L2, INIP, ZNF202, ERCC4, GPA33, BCL6B,
ACKR1, HOXB2, KIAA0513, WDR35, LOC100152475, MAU2, DRD2, KLHL32, CBX1, TOMM40, ARSB, NPTXR, SLC39A11, OIP5, TMEM183A, BLTP3B, NAB1, EXOC3L2, ABL2, FAM170B, VGF, KLHDC7A, CCDC137, MGAT4A, RHBDD1,
MAN1C1, OASL, GMDS, NQO1, THNSL2, FXYD2, TRABD, SLC35F3, PDE4B, ZNF26, GAL3ST4, KBTBD7, SOX13, CDH16, C6H19orf18, WDR27, GRM1, MOGAT2, HOXB4, TRAPPC11, TDRKH, GNPAT, IL1B2, LOC100513800, ETV3,
XPO4, SACK1F, SEMA6C, TULP3, IL2RG, SPRY3, TMEM230, LOC100515837, WDR46, PRKCH, PBK, SNX21, POU3F1, N4BP2, CEBPE, LOC100154405, DLX1, THAP7, LOC100152878, TIMM21, LOC110258855, C2orf76, TBC1D17, CCNG2, AMELX,
TUBA8, LOC102158088, SNRPE, MRPL19, ARHGEF5, RFC1, HIVEP1, CNKSR3, CLIC2, NKX2-1, ANKRD33B, LOC100154757, BCL7B, A0A287BQ31_PIG, YKT6, PDP2, IFT140, BCAM, SKOR2, ORC5, FOXA2, CAMSAP1, PPM1J, ATP5ME, HSPB9,
THSD1, UPTI, ZNF740, PAX5, MPI, DSTYK, ZNF410, GMPR2, GRTP1, TRMT13, BICD1, FAM131C, LTV1, ILF3, ARHGEF1, ARL6, APH1B, TMEM176A, FBXO24, SLC5A4, TMEM138, FLT3, DHX8, GDPD5, CDPF1,
PPP1R26, FLVCR1, BCORL1, LOC100513863, CYP2B6B, ABHD11, SORL1, MAFK, CLEC19A, SASH3, DDRGK1, CLRN3, FZD10, ME1, SCN5A, A0A287BHN8_PIG, PRIM1, PIDD1, SKA3, ARL9, ZNF576, DEF6, DHX57, CASP8AP2, SLC45A1,
GIT1, PMM1, LIN7B, KBTBD3, LOC100521140, HAS2, SLC25A53, TMEM243, HDGFL1, SLC24A4, NDRG2, CD300LB, ZNF76, CACNA1E, ZNF25, COIL, A0A5G2R0P8_PIG, C2orf73, POLR3B, KCNK15, RUVBL2, SLC13A4, SLC13A2, KIF2C, ATXN7L1,
LAMA3, DYNC1LI1, PSMA5, RARS2, C19orf12, QRFP, FAM177B, SETDB2, LSM11, CTCFL, METRN, PFDN2, IMP3, POLE3, POGLUT1, MIB2, CDK2, IGFALS, NRBF2, EFNB3, MAMLD1, LOC100156766, A0A287AX26_PIG, HCRT, TGS1,
MAD1L1, QRFPR, PAQR9, TET3, TMUB2, INKA2, HEATR6, SNX33, DLGAP2, MGME1, HOXB9, EIF2AK2, UPP1, MIR34A, TMEM79, CDH23, AK8, HSD17B1, PCNP, YBX2, USP5, NUDT13, CCDC185, TAF4B, ALG14,
LOC110255374, A0A5G2RHI4_PIG, MON1B, LRRC73, ATP6V1B1, SLC36A1, TFF3, TLK2, SOCS6, IFNA1, RWDD3, KIAA0586, DENND11, ASPHD2, ACAD10, SMAD6, TEDC2, SCN3A, STX1A, ITGA2B, CCDC82, PDCD7, LOC100154179, KHDRBS3, ERMARD,
PPAT, RAB34, SEPHS1, AGAP2, NUP35, CLCN1, WDR77, TRMT10B, PMS2, MIR218-1, RIMS1, SNX11, PVRIG, STC2, DENND2A, PDE9A, MTERF1, GRPR, A1BG, UBE2B, TMEM266, GRIA1, JMJD7, DOP1B, SLC11A1,
KCNE1, IL34, RTRAF, EVI5L, METTL22, PDZD7, KRT32, WFDC1, FBXL18, NDUFAF7, SLC25A37, STX4, ADD2, IKBKG, EGFLAM, LOC100516511, ZNF582, KISS1, DBNL, SYNJ2, SLC15A1, GRAP2, RASL10A, TMEM67, PRDM12,
LOC100518622, HMGN3, KATNIP, PAQR3, EXOG, EVI2B, RP1L1, ABCA1, ODF2L, PFDN5, CAND2, ST6GALNAC5, IGSF9B, RPS6KA1, ING1, LIG4, LOC100522401, STEAP1, OSBPL6, SYNE2, AEN, ATXN7L2, UBASH3B, SGPP2, LY75,
TRIM45, C9, PIP4K2C, THG1L, ERI2, IKBKB, REPIN1, ENO3, THAP4, FBLL1, PACC1, E2F6, TEX44, ANKRD13B, CEACAM19, CLDN15, DNAAF8, TNPO2, CHD1L, FTH1, ACTR6, UBE2T, C7orf50, MED7, NUDT16,
DDX10, PRXL2B, ATP6V1F, ZNF385D, ARL10, DPH1, CA5B, ZNF503, REV1, SLC35A3, RNF182, LMTK1, ZNF572, SLC9D1, FES, GOPC, SNUPN, ADAM8, EIF3M, LOC100154042, PARS2, RAB20, C2orf72, ZNF205, FUT1,
PRSS22, FGD5, KCTD11, CCT8L2, CCNB2, PGAP6, ZW10, CFAP157, ARHGEF40, THAP9, CNNM4, DMXL1, CARHSP1, HOXA3, TNNT2, ELAVL3, TSC2, UBE2L6, GC, RARS1, CHRD, HHIP, CCR9, TSPAN18, ANKRD22,
PARD6B, ND6, F1RHG2_PIG, SGSM1, USP11, ASXL3, CD19, FBLN7, FGF2, REL, JAG2, FAM3A, PRDM1, DOCK5, CTRL, EDEM2, ZKSCAN4, CAPG, KLHL1, RPRD1A, BLVRA, SLC27A3, JUNB, ROBO4, ENDOG,
FGF8, MAPDA, IMMP2L, PLEKHG5, OPA1, MRPS27, SBSN, MYCL, LYPLA2, G6PC3, FAM234A, MAPK10, GDF9, KTN1, KCNH2, WNT1, CD1.1, ARL11, CRTAC1, CCDC47, PHC1, TFAP2A, PRKCZ, LGI3, P3H3,
FKBPL, RNASEH1, DIS3, NMT2, FFAR4, GPD1, RPTOR, PRM2, CCL2, GPR68, CASR, MSC, FGF12, KHSRP, GON4L, INO80E, CRYZ, GOLGA2, PROK1, TFR2, MC3R, OTUD6B, C12H17orf75, SCO2, RAP2C,
WHRN, FASTKD3, GOLGB1, PPP1R36, GNB1L, F1RXJ8_PIG, CASD1, PCDH15, LOC100516039, BTBD17, IFT88, STK32A, BEX3, DOCK2, SPATA3, PPARA, PLPP7, ZSWIM1, RBM19, ADGRF5, A0A5G2QZE0_PIG, NKX3-1, MRPS11, PIKFYVE, ZNF830,
JMJD6, TTR, DBH, UBA5, ASAH2, LOC100622082, CAPN3, TXNRD3, TM6SF1, CSF2, IKBKE, AP4E1, SIRT7, ANKRD6, HPS1, PSMC2, JADE3, SGSM3, METRNL, NELFB, DRAXIN, RNF122, WSCD2, MIR484, FOXA3,
TRIM21, AIMP2, DGKE, PRSS53, SESN3, NME2, CHST12, KMT5B, DPP3, ZNF283, GPT, WWC1, UTP4, ASCL4, C5orf30, ELAPOR1, RSPH14, LOC100151922, KLHL12, GADD45B, SERINC2, ZBTB33, TMCC2, ARHGAP30, SEC14L5,
PADI2, FCRLA, AMBRA1, MGAT2, TTC24, CORO1A, LRP12, MLN, LOC100515784, I3LND9_PIG, PENK, WFIKKN2, RCAN3, ERMAP, DIAPH3, CDK3, INTS2, AMER1, UNC5D, NUB1, OBI1, C4H8orf33, MCUR1, PUS7, GRIK3,
SPRYD3, C2CD2L, AP1S1, CMKLR2, FAM43A, HPSE2, PIGQ, DHCR7, WIPI1, SFI1, ACBD4, PIN1, COL15A1, SHISA2, NKAP, KLK1, NEK6, ALKBH4, REEP6, GATAD1, SMPD3, MRPS18B, MIR95, ACADM, TRIB1,
APAF1, FBLIM1, SLC12A9, USP1, WDFY4, SCAF1, TRAF4, ODR4, RAB4A, RAB4B, OLFML1, GTF3C3, THOC6, NKX1-2, NEIL1, ZNF277, ZMAT3, LOC100521877, CHAD, PRRC2B, NPM3, TAF5, CHRNA10, TIMM8B, GPHN,
WAP, APEX2, RPL22, GHDC, SLC60A2, DDX23, PLCG2, CLCC1, RNF121, MYCN, CCL11, IFFO2, TFCP2L1, CCDC14, HMOX2, SNCA, KIF11, SLC8A3, GORAB, PDSS1, ARHGEF7, IRF2BP1, NFKBIE, HSD3B1, BHLHA9,
ZNF804A, PM20D1, KMT2B, RASA2, SPSB4, CTNNA2, RNF138, LOC100515166, GPC4, HOXB5, NFXL1, FRMD8, CDH18, LRRC4, I3LAX9_PIG, ACBD6, PSMB9, WIPF3, PANX1, TTC39C, ETNPPL, THUMPD3, NOL6, SLC6A6, TMEM151A,
TNFRSF19, ACBD5, CIDEA, VPS18, TRH, ARHGAP18, XCR1, CCDC170, OTUD7B, LOC100525053, POLL, SFTPC, KIAA1755, SGTB, DDX24, IL1RAPL1, CHRNA9, TMEM45B, CEACAM16, CTNND2, ZFP30, SLC4A3, ANKRD42, CLEC1A, METAP1D,
FAM89A, POLR3C, TRIM3, PTPN7, CMPK2, GGACT, GREM2, GRIK5, PSMD6, ITFG2, DYM, LDLRAD4, GRP, FAM217B, CYP2D6, LOC110262260, CADPS, ORC3, A0A5G2RNA6_PIG, RBM23, STXBP5, MROH6, HMCES, KLHL38, TRIB3,
DNAH12, RNF217, LLPH, GSTZ1, ASAP1, SEC61G, LOC100157285, RPF2, CLDN11, PLA2G1B, THUMPD2, TMEM177, DHFR, LOC100520992, CTLA4, KCTD17, ACAP3, ADSS2, UBOX5, GGPS1, MRPL46, CHM, NCAPD3, CDKN3, PLEKHA4,
CLEC11A, IGSF9, TMEM260, TUBGCP6, KATNA1, SNPH, NARF, ZNF467, SSX2IP, IGSF10, MAP3K21, MPP7, UTP18, SLC52A3, KERA, JPH1, DNPEP, KDM4C, TIPE3, SYNDIG1L, CHRDL2, B3GLCT, TCTN2, CLCN5, PHYHD1,
TOMM20L, NFRKB, TMEM154, KIF3B, LRATD2, PRKD2, ALG6, GRAMD1B, CFAP20, EDEM3, PLA1A, ADA, CENPC, NSMCE4A, PKIB, SLC35D3, KCNIP1, EMX1, BCAS1, CAMK2N1, GNB3, LIG1, ARSG, SKIL, POLR3F,
ADAM21, PRDM6, TMEM25, DGAT1, F1S975_PIG, C3H2orf42, VPS26C, MERTK, MIRLET7I, SLC30A3, SFRP5, ACTR5, SMS, BBS12, YLPM1, MIR146B, RRM2B, PEX6, LRP8, ARK2C, TBC1D16, NUDCD3, PLXND1, MOB4, NRAP,
CD72, GOLT1B, LOC100736710, FAM76B, VRK2, SPAG8, RCBTB2, LIPM, PPP1R16B, TEN1, VDAC1, SMAD7, PPP5C, SP7, DUSP5, MS4A12, ESRRB, SYDE2, MEST, ZBTB7B, MPZL3, SV2A, MRM3, SLC24A3, FBXO41,
TMEM178A, MCHR1, C12orf65, EPHA8, SORCS3, VPS11, SLC25A25, NMUR1, IL21R, MYO6, CPSF4, GPN1, WDR6, EXPH5, R3HCC1L, RPIA, TMEM178B, NKX6-1, ARRDC3, SLC10A2, WEE2, PCCA, PITX3, TEX14, LOC110259104,
TTC9B, GIGYF2, GTF3A, KIF1A, VENTX, EED, SH2D6, SPACA4, TMPRSS6, FLYWCH1, PREX2, MCM4, DOLPP1, CEP57, SLC20A2, ANGEL2, IRGQ, BST1, HAND1, RFC4, PACSIN1, FAM221B, PIGZ, TTC4, BRAT1,
WASHC1, LOC100154323, UTF1, ZNF451, CASS4, ARID4A, A0A5G2RFA1_PIG, PLPP5, SLCO5A1, NDUFAF1, COL13A1, TGFB3, FLYWCH2, HMGXB3, MAT2B, DHX58, XPR1, SPATA6, MRPS25, RPS11, PDYN, MBD1, NRIP3, HTR1E, PTPA,
NMRAL1, SERPINB5, PHLPP2, TOPORS, LOC396787, LOC100620339, ARHGEF15, SHOX2, STK17A, CA9, CHST15, SFTA2, PEX14, LOC100522551, NOAZFP, TMEM222, SERPINA5, NUDT1, CXADR, SMG5, LDLRAD3, ALG5, LRRC24, KAZALD1, BCAS4,
KCNMB3, DDX31, LAMC3, DDX20, LOC100152873, SH3TC2, UNC119, SYNJ1, ZNF274, MMP1, PLPP6, FOS, LOC110255221, ANKS1A, SETD6, GAPVD1, POLI, TDG, S100A10, VGLL4, UNCX, BPIFB2, PYM1, RAF1, SPICE1,
GP2, TXLNB, DIO3, SPPL2A, ZC3H6, SEC61A2, RRN3, LOC100158011, SPTLC3, SPRTN, EBNA1BP2, C11orf80, ALAS1, TMEM181, LHX6, MIR152, TBC1D7, MMS22L, SLC25A32, INHBA, RABL6, CCDC24, CNTN1, GATA4, LOC100516084,
RMP64, AGTRAP, ZNF641, STYXL1, RGP1, CCN5, DPF2, ALG2, NUBP2, NKIRAS2, INMT, TSR2, KLHDC8A, STX11, GLA, SUMF2, NEU1, GRIN2A, C2orf49, SMC1A, METTL6, ZDHHC1, MASTL, MVK, SARS2,
S100PBP, GK5, INA, NUDT17, WASF3, ZBTB8A, F1SUX2_PIG, NUP42, JADE1, TAPT1, DNAL1, SNAPC1, PPP2R5B, INO80B, COMMD3, PTRH2, CACNA1G, CDC123, AKIRIN2, TSPAN13, KCNA3, OR10Z1, MAP6, SLFNL1, SGK3,
ASB5, FMO1, USP40, RAD54L2, FMN2, NHLH2, PLEKHB1, SP6, SMG6, COL6A5, RHOBTB3, SIRAL2, NPTX2, ZNF143, OR10A4, NOL10, NOL8, NR2C2AP, CAV2, SMIM19, DIPK2B, PLAUR, GAREM2, MGAT5B, TBC1D31,
ZNF792, ssc-miR-28-5p, MIR99B, C15orf48, CCDC92, UTP3, LOC100519674, SUGT1, GCLC, SLC45A4, AAAS, PPFIA4, PPM1G, LOC100522263, TIGAR, NHSL3, CDC20, LOC100738412, CLDN14, CD3G, PRKAR1B, ZFAND2A, CCAR2, A0A5G2RGZ8_PIG, TBC1D22B,
TMEM109, B4GALT3, EPHB4, CCL17, BPHL, ACE, PLCH1, DNM3, APPL2, TFPI2, SLC25A33, QPCT, BARD1, TMEM239, IGSF8, GGH, LPAR4, VMO1, P3H4, USPL1, GALNT16, OR4K2, GTF2A1, POLD2, PRDX4,
CRISPLD1, HNRNPLL, DAGLB, ABCC10, SLC25A47, DECR2, GRHL2, SYT1, FGFR3, TTYH2, TGDS, LHX4, SLC35B2, ELP1, DHX40, TAF11, NTHL1, RNF141, AKAP9, CYP39A1, ABT1, HTR2A, PALM2AKAP2, EDARADD, HOMER2,
ssc-miR-155-3p, SLC25A16, PEX12, ANKS3, LYRM1, ZMAT5, RPL17-C18orf32, AAMDC, C19orf54, AATF, CCDC120, ZC3H12C, NEDD4, STOML2, MDN1, LOC100156062, NANOG, MRPL36, CHDH, A0A287BI91_PIG, PRKCQ, NOPCHAP1, IQCC, SART3, COL4A4,
CIITA, RINT1, VSX2, MIR9-1, ISG20L2, FGF9, GATM, TRMU, TMC3, CARS2, ZNF629, MOCS1, SOCS4, CNTROB, ACYP1, MLH1, TAF10, UHRF2, DUSP13B, PCID2, PHKG2, KLF1, LIN52, GRID1, SCML4,
CGRRF1, STIL, RASGRP1, F12, CSRNP1, LOC110258642, FOXRED2, EIF4E2, THBD, NTF4, AACS, CCDC177, GSTA1, LOC100154182, ZNF770, LIMK2, APLF, MOK, SOX21, RUFY4, NUDC, VPS16, TMEM102, GNPDA2, ARID3B,
ZNF536, CLDN7, CCNJ, KCNG1, TLL1, VRK3, PPP2R2C, CCNE1, PHTF1, SIDT1, SOST, BICRA, ZBTB35, TAMM41, DSPP, NECTIN1, C15H2orf69, ALDH1L1, CAPRIN1, ASTE1, ALOX15B, RASSF4, CDC40, ZNF674, ENHO,
HACL1, SLC37A1, ANKRD29, TMEM39A, C2CD5, EIF4ENIF1, RRM2, MAL, WDR91, SNRNP48, PARVG, TRIM68, GPR132, PAK3, POLR1E, ZBTB1, LOC100521825, LOC100157987, PTCD2, FABP1, MAGI2, MUSK, PGM2, BAP1, EDDM3B,
LOC100153240, CELF6, TUBB2B, CDK11, CLN8, PTPN3, MKRN1, F1S501_PIG, OR5C1, LYSMD4, RWDD1, ZBTB18, ZFTRAF1, CARMIL1, CSPP1, C1orf112, POLR1A, TRAF3, SLC2A11, FOXB1, XIRP2, K7GRN6_PIG, CCDC136, DQX1, ATP6V0A4,
BUD23, NCCRP1, LSR, ST3GAL4, CLEC7A, PALS2, CD8A, BPIFA1, TSEN34, SLC39A4, KLC4, APOO, GPATCH1, TRAF3IP2, DTX3L, FOXD4, ELAC1, WDR97, MIR181C, TP53, NME6, DOLK, RNF157, PRRC1, PIF1,
C14H22orf15, TRAF5, C11orf53, RFTN1, TNS2, CNST, P2RX6, FN3KRP, BRPF3, LOC100153094, PLIN2, LOC100156142, NPAT, DOCK9, TMEM35A, PLXNB1, GEMIN2, GALE, NRL, TMEM54, CD40, CLIP2, VAT1L, CLSTN3, FIGLA,
THAP3, GDF2, LOC100516631, HYAL3, RNF214, PM20D2, ZFP92, ZNHIT6, GTPBP10, RWDD2A, PHGDH, PRADC1, ZSWIM6, DOCK4, ABCB1, DDX47, PDK4, RNF40, HEMK1, RBAK, GGA3, HOXD1, LNPEP, RCL1, SETD1B,
RNASEK, PTTG1, TMEM8B, PITPNM3, RPUSD1, EIPR1, EXOSC3, ZDHHC18, A0A286ZW56_PIG, MNDA, SPART, LIF, LETM1, FAM81A, SSU72, GRAMD1C, HIBCH, WDR11, ARF3, CFI, FAM20C, SLC30A10, PCSK9, PHF14, TCEAL4,
SCN2B, UCP2, SEC31B, KHK, MIR105-2, PHF23, BLMH, ELMOD3, MESP1, A0A286ZHX0_PIG, STIM2, SP4, ZNF268, DENND4B, OXSM, PAQR4, PGM2L1, OTULINL, C12orf10, SMARCE1, FAM149B1, PLPPR1, EPCAM, OLIG1, ASB2,
RAB26, ATG9B, XYLT1, TCFL5, BTBD8, NLE1, ARID5A, RPS15, TMA16, ZIC3, NDP, ZNF34, TMEM139, ADRA1B, LOXL3, LRIT1, TEX2, GUCY2D, TRAP1, IRF1, TREM1, I3LP47_PIG, COP1, FAM234B, CDH6,
CCKBR, A0A287B5P1_PIG, TBCB, TACC2, CLMB, WDR24, MRPL22, PIMREG, HSPBAP1, USB1, HELLS, TMOD2, PEBP4, ZNF182, AMZ1, IL25, PRSS55, PEAR1, GNG14, ALDOB, CCDC102A, CHRNB1, OSGEPL1, LDB3, CDCA4,
TLE1, RORB, FAM53C, MED12L, LRFN3, RGS1, ARNT2, TCEAL1, OSBP2, LOC100513415, LOC100152206, PHYKPL, GALP, SPMI, TMEM176B, CCNQ, TRUB2, SMUG1, PDIA2, TBATA, TLNRD1, SPAG1, DHX29, LOC100524508, LETM2,
RSRC1, FBXW8, OSBPL10, SLTM, ACSM5, TKTL2, ARL2BP, ACTRT2, RDH5, DUSP28, NGB, PTPRE, ATF5, A1CF, LOC100515551, PFKFB1, EBF4, LEPROTL1, TMEM117, TAF1B, ZNF662, IFT27, HHEX, GFM1, HINT3,
LOC100625897, ZNF449, PRF1, S100A14, COLQ, CEP89, LOC100153093, ADORA3, CEP43, HPS5, HNF1B, BUD13, SLC29A3, IL16, SDF2L1, INTS5, A0A287BS73_PIG, CACNG5, C1RL, FGR, SCN8A, NEURL4, CYP4A24, PRKAB1, CCDC9,
MYH14, NEMP2, CD93, MYH7, TMEM201, GGT5, FERMT1, PDIA5, TATDN3, NDUFS5, IFT57, BRINP2, FRMD1, LOC110255204, EIF2B3, SAG, GPR37, FNDC4, CACNA1I, SLC25A34, ABCA7, EGFL7, CRYM, ORAI1, PLCD3,
TBCCD1, SLC12A7, GAST, SPHKAP, EPB41L3, ZFAT, AXIN2, SCLT1, LIPG, SLC35E2, HMX1, TTC38, ADGRG5, ZC3H3, ORAI2, MTG1, SNX25, DUOX1, NRG3, LOC100155759, EGLN2, FARP2, ISM2, RASSF10, POU2AF1,
SCN4A, DMRTA2, HSPBP1, FCER1A, TRIM72, NEURL3, ZNF235, PIGV, LOC110259006, TYRO3, DHX36, LOC102164650, RFXANK, MDC1, WFDC3, SLC29A4, CHD1, SLC4A1AP, MAST4, AURKB, GREB1, ABCA6, HOXB3, WDR3, MCM8

Identifier: BTO:0001818
Parent terms: is a smooth muscle; part of stomach
